# embryonic skeletal system morphogenesis (GO:0048704)

Organism: Danio rerio
Source: FishEnrichr library GO Biological Process GeneRIF Predicted zscore
Set type: genes predicted for the term from their co-expression with genes already linked to it

Genes (97):
- actl6a (actin like 6A)
- ajuba (ajuba LIM protein)
- akap12b (A-kinase anchoring protein 12b)
- alcamb (activated leukocyte cell adhesion molecule b)
- amotl2a (angiomotin like 2a)
- apela (apelin receptor early endogenous ligand)
- arf1 (ARF GTPase 1)
- arf5 (ADP-ribosylation factor 5)
- aurka (aurora kinase A)
- bmp2b (bone morphogenetic protein 2b)
- boc (BOC cell adhesion associated, oncogene regulated)
- cad (carbamoyl-phosphate synthetase 2, aspartate transcarbamylase, and dihydroorotase)
- carm1 (coactivator associated arginine methyltransferase 1)
- ccnd1 (cyclin D1)
- ccne1 (cyclin E1)
- cdc25b (cell division cycle 25B)
- cdk2 (cyclin dependent kinase 2)
- cdkn1ca (cyclin dependent kinase inhibitor 1Ca)
- cdt1 (chromatin licensing and DNA replication factor 1)
- ctcf (CCCTC-binding factor (zinc finger protein))
- ctnna1 (catenin alpha 1)
- cyp2aa9 (cytochrome P450, family 2, subfamily AA, polypeptide 9)
- ddx27 (DEAD-box helicase 27)
- ddx39ab (DExD-box helicase 39Ab)
- dhfr (dihydrofolate reductase)
- dkc1 (dyskerin pseudouridine synthase 1)
- dld (deltaD)
- dtl (denticleless E3 ubiquitin protein ligase adapter)
- dvl2 (dishevelled segment polarity protein 2)
- eda (ectodysplasin A)
- elavl1a (ELAV like RNA binding protein 1a)
- esco2 (establishment of sister chromatid cohesion N-acetyltransferase 2)
- etv4 (ETS variant transcription factor 4)
- ezh2 (enhancer of zeste 2 polycomb repressive complex 2 subunit)
- fbl (fibrillarin rRNA 2'-O-methyltransferase)
- fgfr1a (fibroblast growth factor receptor 1a)
- frem1b (Fras1 related extracellular matrix 1b)
- fzd7a (frizzled class receptor 7a)
- gar1 (GAR1 ribonucleoprotein)
- gpc4 (glypican 4)
- greb1 (growth regulating estrogen receptor binding 1)
- gspt1l (G1 to S phase transition 1, like)
- hcfc1a (host cell factor C1a)
- hdac1 (histone deacetylase 1)
- her8a (hairy-related 8a)
- id1 (inhibitor of DNA binding 1, HLH protein)
- igf2bp1 (insulin like growth factor 2 mRNA binding protein 1)
- lama1 (laminin subunit alpha 1)
- lamb1a (laminin subunit beta 1a)
- metap2b (methionyl aminopeptidase 2b)
- mych (myelocytomatosis oncogene homolog)
- ncaph (non-SMC condensin I complex, subunit H)
- nipblb (NIPBL cohesin loading factor b)
- nolc1 (nucleolar and coiled-body phosphoprotein 1)
- nucleolin (nucleolin multifunctional protein)
- panx1a (pannexin 1a)
- pcna (proliferating cell nuclear antigen)
- pip5k1aa (phosphatidylinositol-4-phosphate 5-kinase, type I, alpha, a)
- plrg1 (pleiotropic regulator 1)
- pou5f3 (POU domain, class 5, transcription factor 3)
- prim1 (DNA primase subunit 1)
- prpf8 (pre-mRNA processing factor 8)
- rac1a (Rac family small GTPase 1a)
- racgap1 (Rac GTPase activating protein 1)
- rad21a (RAD21 cohesin complex component a)
- rarab (retinoic acid receptor, alpha b)
- ror2 (receptor tyrosine kinase-like orphan receptor 2)
- ruvbl2 (RuvB-like AAA ATPase 2)
- ryk (receptor like tyrosine kinase)
- sae1 (SUMO1 activating enzyme subunit 1)
- sall4 (spalt-like transcription factor 4)
- selenoh (selenoprotein H)
- sfrp1a (secreted frizzled-related protein 1a)
- slc43a1a (solute carrier family 43 member 1a)
- smad5 (SMAD family member 5)
- smarca4a (SWI/SNF related BAF chromatin remodeling complex subunit ATPase 4a)
- smarcc1a (SWI/SNF related BAF chromatin remodeling complex subunit C1a)
- snai1a (snail family zinc finger 1a)
- snu13b (SNU13 homolog, small nuclear ribonucleoprotein b (U4/U6.U5))
- snw1 (SNW domain containing 1)
- sox11a (SRY-box transcription factor 11a)
- sox11b (SRY-box transcription factor 11b)
- sox19a (SRY-box transcription factor 19a)
- sox3 (SRY-box transcription factor 3)
- sp5l (Sp5 transcription factor-like)
- ssrp1a (structure specific recognition protein 1a)
- tbx16 (T-box transcription factor 16)
- tp53 (tumor protein p53)
- ttk (ttk protein kinase)
- utp25 (UTP25 small subunit processor component)
- vangl2 (VANGL planar cell polarity protein 2)
- vox (ventral homeobox)
- wdr18 (WD repeat domain 18)
- wls (Wnt ligand secretion mediator)
- wnt5b (wingless-type MMTV integration site family, member 5b)
- yap1 (Yes1 associated transcriptional regulator)
- ybx1 (Y box binding protein 1)
